microRNA set: integrin alpha11-beta1 complex (GO:0034681)
Species: Homo sapiens
Database: miEAA, GO Annotations indirect mature

microRNAs (83):
- hsa-miR-106a-5p
- hsa-miR-106b-5p
- hsa-miR-124-3p
- hsa-miR-130b-3p
- hsa-miR-1321
- hsa-miR-134-5p
- hsa-miR-135b-3p
- hsa-miR-143-3p
- hsa-miR-149-3p
- hsa-miR-17-5p
- hsa-miR-1827
- hsa-miR-183-3p
- hsa-miR-183-5p
- hsa-miR-186-5p
- hsa-miR-1910-5p
- hsa-miR-192-5p
- hsa-miR-20a-5p
- hsa-miR-20b-5p
- hsa-miR-2114-5p
- hsa-miR-215-5p
- hsa-miR-218-5p
- hsa-miR-221-5p
- hsa-miR-223-3p
- hsa-miR-2278
- hsa-miR-25-3p
- hsa-miR-2682-5p
- hsa-miR-29a-3p
- hsa-miR-29b-3p
- hsa-miR-29c-3p
- hsa-miR-3162-5p
- hsa-miR-34a-5p
- hsa-miR-34b-5p
- hsa-miR-34c-5p
- hsa-miR-3529-3p
- hsa-miR-3609
- hsa-miR-3612
- hsa-miR-3622b-5p
- hsa-miR-375-3p
- hsa-miR-3910
- hsa-miR-4292
- hsa-miR-4302
- hsa-miR-4308
- hsa-miR-4452
- hsa-miR-4493
- hsa-miR-449a
- hsa-miR-449b-5p
- hsa-miR-449c-5p
- hsa-miR-4521
- hsa-miR-455-3p
- hsa-miR-4697-3p
- hsa-miR-4720-5p
- hsa-miR-4728-5p
- hsa-miR-4739
- hsa-miR-4756-5p
- hsa-miR-4796-3p
- hsa-miR-4799-3p
- hsa-miR-519d-3p
- hsa-miR-526b-3p
- hsa-miR-548ah-5p
- hsa-miR-548at-5p
- hsa-miR-548az-5p
- hsa-miR-548n
- hsa-miR-548t-5p
- hsa-miR-5588-5p
- hsa-miR-574-5p
- hsa-miR-605-3p
- hsa-miR-6126
- hsa-miR-6499-3p
- hsa-miR-650
- hsa-miR-6732-5p
- hsa-miR-6752-5p
- hsa-miR-6757-5p
- hsa-miR-6760-5p
- hsa-miR-6785-5p
- hsa-miR-6791-5p
- hsa-miR-6842-5p
- hsa-miR-6867-5p
- hsa-miR-6883-5p
- hsa-miR-7110-5p
- hsa-miR-769-5p
- hsa-miR-8073
- hsa-miR-9-3p
- hsa-miR-93-5p
